GO term: intraciliary transport involved in cilium assembly
Species: Bos taurus
Database: Gene Ontology annotations
Description: The bidirectional movement of large protein complexes along microtubules within a cilium that contributes to cilium assembly.
Identifier: GO:0035735
Parent terms: is a intraciliary transport; part of cilium assembly
Aspect: biological process
Evidence codes: IBA biological aspect of ancestor; IEA electronic annotation; ISS sequence or structural similarity

Genes annotated directly (6):
- IFT74 (intraflagellar transport 74): involved in, IEA
- PCM1 (pericentriolar material 1): involved in, IEA
- IFT56 (intraflagellar transport 56): involved in, IBA
- DYNC2LI1 (dynein cytoplasmic 2 light intermediate chain 1): involved in, IEA; ISS; IBA
- SSX2IP (SSX family member 2 interacting protein): involved in, IEA
- CEP131 (centrosomal protein 131): involved in, IEA; IBA
